Organism: Homo sapiens
Source: Gene Ontology annotations
Aspect: biological process
Evidence codes: ISS sequence or structural similarity

Genes annotated directly (1):
- FGFR3 (fibroblast growth factor receptor 3): involved in, ISS PMID:20582225

Further genes annotated to more specific terms (67):
DIP2B, VGLL4, MAG, FGF13, ARHGAP4, G6PD, EPHA7, SEMA6D, YY1, BBS2, ULK1, MIR1-1, SEMA3G, WWC2, SLIT1, RNF6, TRIM46, CDKN1B, PTPRS, ABHD17A, CFL1, MIR17HG, GSK3A, PTCH1, DUSP10,
SLC6A4, KCNK2, SPP1, PPARA, PTEN, MYOZ1, MAP2, WWC1, MIR199B, GNAS, PAK1, MIR199A1, MIR873, SEMA5A, RTN4R, SEMA6C, RTN4, CTDP1, CAV3, TBX5, WWC3, KIAA0319, RBP4, RGMA, MSTN,
CDH1, MIR200B, MIR25, NOG, TOMM70, ULK2, DCC, RGS2, MT3, CDKN1A, GDF15, RGS4, FOXP1, TP73, OSTN, CDKL3, BCL11A

GO term: negative regulation of developmental growth
Any process that stops, prevents, or reduces the frequency, rate or extent of developmental growth.
Identifier: GO:0048640
Synonyms: down regulation of developmental growth; down-regulation of developmental growth; downregulation of developmental growth
Parent terms: is a negative regulation of growth; is a regulation of developmental growth; is a negative regulation of developmental process
Regulates: negatively regulates developmental growth
Child terms with annotated genes: negative regulation of axon extension (18); negative regulation of multicellular organism growth (4); negative regulation of skeletal muscle tissue regeneration (2); negative regulation of organ growth (29); negative regulation of skeletal muscle tissue growth (1); negative regulation of collateral sprouting (9); negative regulation of sprouting of injured axon (1); negative regulation of unidimensional cell growth (1); negative regulation of dendrite extension (2); negative regulation of epithelium regeneration (1); negative regulation of cardiac muscle tissue regeneration (2)
